PMC10156167-elife-86206-supp6.xlsx-Upregulated-Up Genes
Homo sapiens, Enrichr library Rummagene signatures

Study: PMC10156167
Set type: gene sets mined from supplementary tables of open-access papers
Resource: https://rummagene.com/

Labelled up (36):
- ARMH4 (armadillo like helical domain containing 4)
- CCDC80 (coiled-coil domain containing 80)
- CHCHD2 (coiled-coil-helix-coiled-coil-helix domain containing 2)
- CHCHD2P9 (coiled-coil-helix-coiled-coil-helix domain containing 2 pseudogene 9)
- COL13A1 (collagen type XIII alpha 1 chain)
- CRABP2 (cellular retinoic acid binding protein 2)
- DOK4 (docking protein 4)
- ENO1 (enolase 1)
- GFPT2 (glutamine--fructose-6-phosphate transaminase 2)
- GYPC (glycophorin C (Gerbich blood group))
- HAND1 (heart and neural crest derivatives expressed 1)
- HAS2 (hyaluronan synthase 2)
- HTRA1 (HtrA serine peptidase 1)
- LDHA (lactate dehydrogenase A)
- MASP1 (MBL associated serine protease 1)
- MIF (macrophage migration inhibitory factor)
- MT-ATP6 (mitochondrially encoded ATP synthase 6)
- MT-CO2 (mitochondrially encoded cytochrome c oxidase II)
- MT-CO3 (mitochondrially encoded cytochrome c oxidase III)
- MT-ND2 (mitochondrially encoded NADH dehydrogenase 2)
- MT-ND3 (mitochondrially encoded NADH dehydrogenase 3)
- MT-ND4 (mitochondrially encoded NADH dehydrogenase 4)
- MT-ND5 (mitochondrially encoded NADH dehydrogenase 5)
- MYL3 (myosin light chain 3)
- NPPA (natriuretic peptide A)
- NREP (neuronal regeneration related protein)
- RAB3B (RAB3B, member RAS oncogene family)
- S100A10 (S100 calcium binding protein A10)
- SLC2A14 (solute carrier family 2 member 14)
- SLC2A3 (solute carrier family 2 member 3)
- SMS (spermine synthase)
- SOD1 (superoxide dismutase 1)
- SPRY4 (sprouty RTK signaling antagonist 4)
- TPI1 (triosephosphate isomerase 1)
- TUBB (tubulin beta class I)
- VAT1L (vesicle amine transport 1 like)
